Organism: Homo sapiens
Source: Probes & Drugs

Targets (5):
- NPC1 (NPC intracellular cholesterol transporter 1): biochemical pActivity 5.9
- RORC (RAR related orphan receptor C): biochemical pActivity 5.55
- SMN1 (survival of motor neuron 1, telomeric): biochemical pActivity 4.95
- STAT1 (signal transducer and activator of transcription 1): cellular pActivity 6.08
- RAB9A (RAB9A, member RAS oncogene family): biochemical pActivity 6.1

Compound: PD232081
